GO term: small ribosomal subunit
Species: Gallus gallus
Database: Gene Ontology annotations
Description: The smaller of the two subunits of a ribosome.
Identifier: GO:0015935
Synonyms: ribosomal small subunit
Parent terms: is a ribosomal subunit
Child terms with annotated genes: organellar small ribosomal subunit (22); cytosolic small ribosomal subunit (25)
Aspect: cellular component
Evidence codes: IEA electronic annotation

Genes annotated directly: part of, IEA (11):
MRPS12 MRPS16 RPS3 RPS23 RPS6 RPSA2 RPS15 DAP3 RPS2 RPS20 MRPS2

Further genes annotated to more specific terms (38):
- DHX29 (DExH-box helicase 29)
- MRPL42 (mitochondrial ribosomal protein L42)
- MRPS10 (mitochondrial ribosomal protein S10)
- MRPS11 (mitochondrial ribosomal protein S11)
- MRPS14 (mitochondrial ribosomal protein S14)
- MRPS15 (mitochondrial ribosomal protein S15)
- MRPS17 (mitochondrial ribosomal protein S17)
- MRPS18A (mitochondrial ribosomal protein S18A)
- MRPS18C (mitochondrial ribosomal protein S18C)
- MRPS22 (mitochondrial ribosomal protein S22)
- MRPS26 (mitochondrial ribosomal protein S26)
- MRPS27 (mitochondrial ribosomal protein S27)
- MRPS31 (mitochondrial ribosomal protein S31)
- MRPS34 (mitochondrial ribosomal protein S34)
- MRPS35 (mitochondrial ribosomal protein S35)
- MRPS5 (mitochondrial ribosomal protein S5)
- MRPS6 (mitochondrial ribosomal protein S6)
- MRPS7 (mitochondrial ribosomal protein S7)
- MRPS9 (mitochondrial ribosomal protein S9)
- RPS10 (ribosomal protein S10)
- RPS11 (ribosomal protein S11)
- RPS12 (ribosomal protein S12)
- RPS13 (ribosomal protein S13)
- RPS14 (ribosomal protein S14)
- RPS15A (ribosomal protein S15a)
- RPS16 (ribosomal protein S16)
- RPS17 (ribosomal protein S17)
- RPS21 (ribosomal protein S21)
- RPS24 (ribosomal protein S24)
- RPS26 (ribosomal protein S26)
- RPS27 (ribosomal protein S27)
- RPS27L (ribosomal protein S27 like)
- RPS28 (ribosomal protein S28)
- RPS29 (ribosomal protein S29)
- RPS3A (ribosomal protein S3A)
- RPS4Y1 (ribosomal protein S4 Y1)
- RPS7 (ribosomal protein S7)
- TPD52 (tumor protein D52)
